Organism: Homo sapiens
Source: Harmonizome dataset GO Biological Process Annotations 2025
Set type: biological process
Association: gene-biological process associations from curated gene annotations
Measurement: association by literature curation

Genes (15):
- ABCB11 (ATP binding cassette subfamily B member 11)
- CPAMD8 (C3 and PZP like alpha-2-macroglobulin domain containing 8)
- DRD3 (dopamine receptor D3)
- FBLN5 (fibulin 5)
- GUCA1B (guanylate cyclase activator 1B)
- NPPB (natriuretic peptide B)
- NPR1 (natriuretic peptide receptor 1)
- PRKCI (protein kinase C iota)
- RIMS1 (regulating synaptic membrane exocytosis 1)
- SLC22A16 (solute carrier family 22 member 16)
- SLC22A2 (solute carrier family 22 member 2)
- TMEM63A (transmembrane protein 63A)
- TMEM63B (transmembrane protein 63B)
- TPD52 (tumor protein D52)
- UNC13D (unc-13 homolog D)

Gene list: secretion
Material that is secreted as a result of the activity of a gland; this activity may range from separating a specific substance of the blood to the elaboration of a new chemical substance. (BRENDA Tissue and Enzyme Source Ontology, BTO_0002979)
Link: http://amigo.geneontology.org/amigo/term/GO:0046903
